Organism: Candida dubliniensis CD36
Source: Gene Ontology annotations
Aspect: molecular function
Evidence codes: IEA electronic annotation

Genes annotated directly (1):
- TPM2 (tropomyosin): enables, IEA

Further genes annotated to more specific terms (77):
BCY1 BEM2 CD36_01660 CD36_01680 CD36_03850 CD36_04110 CD36_08190 CD36_08280 CD36_10560 CD36_13000 CD36_13320 CD36_21900 CD36_25790 CD36_28180 CD36_29420 CD36_30910 CD36_32810 CD36_32900 CD36_34270 CD36_42680 CD36_42730 CD36_44990 CD36_46680 CD36_51730 CD36_61600
CD36_72670 CD36_80160 CD36_80980 CD36_83810 CD36_84840 CDC20 CDC42 CDH1 CHK1 CKB2 CKS1 CLB2 CLB4 CNB1 DAP1 DBF4 DCK1 DCK2 DPM2 ERF1 GCN1 GDI1 GPA2 ILV6 KEX2
LTE1 MLH1 MLH3 MOB1 MRS6 MSH2 MSH3 MSH4 MSH6 NIK1 NPR2 OFD1 PFY1 PMS1 RHB1 RPN1 RPN2 RPN3 RRD1 SDS22 SEC12 SLN1 SPO7 TDH3 TFB3
TSC2 YRB1

GO term: molecular function regulator activity
A molecular function regulator regulates the activity of its target via non-covalent binding that does not result in covalent modification to the target. Examples of molecular function regulators include regulatory subunits of multimeric enzymes and channels. Mechanisms of regulation include allosteric changes in the target and competitive inhibition.
Identifier: GO:0098772
Synonyms: molecular function regulator
Parent terms: is a molecular_function
Child terms with annotated genes: enzyme regulator activity (58); molecular sensor activity (15); molecular function activator activity (32); molecular function inhibitor activity (5)
